doxazosin
Homo sapiens, DSigDB

Evidence: ChEMBL activity

Targets (2):
- ATAD5 (ATPase family AAA domain containing 5): Potency 23099.9 nM
- MTOR (mechanistic target of rapamycin kinase): Potency 11668.1 nM
